# ZBTB7B (zinc finger and BTB domain containing 7B)

Organism: Homo sapiens
Source: ChEA3 tissue library, hematopoietic
Content: genes co-expressed with the factor in samples of this tissue

Co-expressed genes (300):
SPI1, ARAP1, EFHD2, NBEAL2, VASP, GMIP, TCIRG1, ARRB2, EHBP1L1, HK3, RNF166, MYO1F, CTSZ, GRK6, PPP1R9B, CORO1A, GNAI2, SBNO2, MARK2, ARHGEF1, VSIR, PITPNM1, NFAM1, ITGB2, FLNA,
FGR, OGFR, NADK, GNB2, DNAJC5, APOBR, CCDC88B, INPPL1, SH3BP1, PBX2, IMPDH1, PNPLA2, ITGAM, FMNL1, GRINA, PNPLA6, CYBA, TSC22D4, WAS, PLXNB2, SUN2, UNC93B1, MYH9, PREX1, SH3BP5L,
RARA, SIRPA, ZYX, GRK2, LASP1, PPP1R12C, ESRRA, ARHGAP45, ANAPC2, COTL1, ISY1-RAB43, RAB5C, CHMP4B, AP5B1, PRKACA, DCAF15, NDOR1, CSK, RXRA, FURIN, GRN, CLCN7, PSAP, DGKZ, CARD9,
ABHD17A, PLPPR2, DNM2, MGAT1, ATXN7L3, S100A9, LRCH4, JUNB, TLN1, ZNF865, KIFC2, PKN1, MBD6, TRAPPC14, SLC75A1, SLC6A6, PLCB2, NPEPL1, MYO1G, HLA-B, RASAL3, MID1IP1, LTB4R2, EHD1, PGAP6,
CFP, RIN3, HLA-C, THEMIS2, ARHGAP30, ARHGAP4, PLEKHO2, ARL8A, CTSD, GAA, FCN1, TMEM259, G6PD, PARP10, CLASRP, UBTD1, CIC, CYBB, ACADVL, MAN2B1, NCF2, LMF2, HCK, STAC3, RGS19,
MAP3K11, TMC6, RAB35, CORO1B, TYK2, NEURL4, SH3BP2, SNX18, HDAC10, RP5-966M1.6, CSNK1G2, ZNF316, GSK3A, PRKCD, TNFRSF1B, ARHGEF2, STAT6, CEBPB, TGFB1, ELF4, SLC38A10, STX11, RNPEPL1, SDF4, FBRS,
RAB40C, AKT1, AP2A1, RGS14, FLII, PLEKHM2, ACAP3, OS9, CAMTA2, ABCD1, TLR4, FBXW5, ARHGDIA, REXO1, BAG6, SLC15A3, NAPRT, SLC36A1, KLF13, CTD-3214H19.16, ATG16L2, INO80E, TEPSIN, TMEM102, CITED2,
AMDHD2, TMEM170B, BCL6, ARAP3, PRR12, MYO9B, SIPA1, LRRC25, ARHGEF10L, SRGN, TBC1D2, RNASET2, IGF2R, WDR81, KIF21B, FRAT1, UNC13D, LAMP1, ACTN4, NELFB, USF2, WDTC1, TRAF7, SERPINA1, ABHD16B,
MGAT4B, ZC3H3, LIMD2, MS4A14, USP19, HLA-A, ALOX5, FCGR2C, PPP1R18, KCNQ1, CAPN15, TGOLN2, CHPF2, ZNF467, PLEC, TELO2, ZMIZ2, ZNF710, PTK2B, AC093162.5, SCYL1, ADAM8, WASH5P, PTPRJ, NCOR2,
PPP6R1, PCNX3, LRP10, PIEZO1, RAPGEF1, KLF16, TKT, APH1A, CSTA, SH2B2, ARFGAP1, PRAM1, OSBPL5, CAPN1, EMILIN2, STK10, ZMYND15, IKBKG, NCF1C, SSH3, C10orf105, CSF1R, SRRM2, LILRB2, ABTB1,
SCAF1, CLPTM1, LEMD2, APLP2, TLR2, MSN, AC018755.18, CTDSP1, KCNAB2, RELT, ATXN2L, MINK1, PFN1, FZR1, PRRC2A, FCGR1BP, MIDN, P4HB, STIMATE-MUSTN1, MAP7D1, DDX39B, RPS6KA4, UPF1, UBALD1, IL10RA,
SLC16A3, SEPTIN9, ZNF598, STRN4, TPP1, SH3GLB2, SENP3, LPCAT1, PCBP1, CSF3R, RALY, LENG8, ATP6AP1, OLIG1, HNRNPL, YKT6, HSF1, ZNF787, CTSS, RASGRP2, LYZ, RASA3, B4GALT5, FERMT3, LMTK1
